Charged multivesicular body proteins (CHMP)
Homo sapiens, HGNC gene groups

Identifier: HGNC group 482

Members (11):
CHMP1A, CHMP1B, CHMP2A, CHMP2B, CHMP3, CHMP4A, CHMP4B, CHMP4C, CHMP5, CHMP6, CHMP7
